Organism: Homo sapiens
Source: miEAA, GO Annotations indirect mature

microRNAs (1613):
hsa-let-7a-2-3p, hsa-let-7a-3p, hsa-let-7a-5p, hsa-let-7b-3p, hsa-let-7b-5p, hsa-let-7c-3p, hsa-let-7c-5p, hsa-let-7d-5p, hsa-let-7e-5p, hsa-let-7f-1-3p, hsa-let-7f-2-3p, hsa-let-7f-5p, hsa-let-7g-3p, hsa-let-7g-5p, hsa-let-7i-5p, hsa-miR-1-3p, hsa-miR-100-5p, hsa-miR-101-3p, hsa-miR-101-5p, hsa-miR-103a-3p, hsa-miR-106a-5p, hsa-miR-106b-3p, hsa-miR-106b-5p, hsa-miR-107, hsa-miR-10a-5p,
hsa-miR-10b-3p, hsa-miR-10b-5p, hsa-miR-1183, hsa-miR-1184, hsa-miR-1185-1-3p, hsa-miR-1185-2-3p, hsa-miR-1185-5p, hsa-miR-1193, hsa-miR-1197, hsa-miR-1199-3p, hsa-miR-1200, hsa-miR-1202, hsa-miR-1203, hsa-miR-1205, hsa-miR-1207-5p, hsa-miR-122-5p, hsa-miR-1224-3p, hsa-miR-1224-5p, hsa-miR-1225-3p, hsa-miR-1226-3p, hsa-miR-1226-5p, hsa-miR-1227-5p, hsa-miR-1228-3p, hsa-miR-1229-3p, hsa-miR-1229-5p,
hsa-miR-122b-3p, hsa-miR-122b-5p, hsa-miR-1233-3p, hsa-miR-1233-5p, hsa-miR-1234-3p, hsa-miR-1236-3p, hsa-miR-1237-5p, hsa-miR-1238-5p, hsa-miR-124-3p, hsa-miR-124-5p, hsa-miR-1243, hsa-miR-1244, hsa-miR-1245b-3p, hsa-miR-1247-3p, hsa-miR-1248, hsa-miR-1249-5p, hsa-miR-1250-3p, hsa-miR-1252-3p, hsa-miR-1252-5p, hsa-miR-1253, hsa-miR-1255a, hsa-miR-1255b-5p, hsa-miR-1257, hsa-miR-125a-3p, hsa-miR-125a-5p,
hsa-miR-125b-1-3p, hsa-miR-125b-2-3p, hsa-miR-125b-5p, hsa-miR-126-5p, hsa-miR-1260a, hsa-miR-1260b, hsa-miR-1261, hsa-miR-1262, hsa-miR-1264, hsa-miR-1265, hsa-miR-1266-3p, hsa-miR-1266-5p, hsa-miR-1267, hsa-miR-127-5p, hsa-miR-1270, hsa-miR-1271-5p, hsa-miR-1273h-5p, hsa-miR-1275, hsa-miR-1276, hsa-miR-1277-5p, hsa-miR-1278, hsa-miR-128-3p, hsa-miR-1281, hsa-miR-1284, hsa-miR-1285-3p,
hsa-miR-1285-5p, hsa-miR-1287-5p, hsa-miR-1289, hsa-miR-129-5p, hsa-miR-1292-3p, hsa-miR-1292-5p, hsa-miR-1293, hsa-miR-1294, hsa-miR-1296-3p, hsa-miR-1296-5p, hsa-miR-1297, hsa-miR-1299, hsa-miR-1301-3p, hsa-miR-1302, hsa-miR-1303, hsa-miR-1304-3p, hsa-miR-1304-5p, hsa-miR-1305, hsa-miR-1307-3p, hsa-miR-130a-3p, hsa-miR-130a-5p, hsa-miR-130b-3p, hsa-miR-130b-5p, hsa-miR-132-3p, hsa-miR-1321,
hsa-miR-1322, hsa-miR-1323, hsa-miR-1324, hsa-miR-133a-3p, hsa-miR-133a-5p, hsa-miR-133b, hsa-miR-1343-3p, hsa-miR-1343-5p, hsa-miR-135a-5p, hsa-miR-135b-5p, hsa-miR-136-5p, hsa-miR-137-3p, hsa-miR-138-2-3p, hsa-miR-138-5p, hsa-miR-139-5p, hsa-miR-140-3p, hsa-miR-140-5p, hsa-miR-141-3p, hsa-miR-141-5p, hsa-miR-142-3p, hsa-miR-142-5p, hsa-miR-143-3p, hsa-miR-143-5p, hsa-miR-144-3p, hsa-miR-145-3p,
hsa-miR-145-5p, hsa-miR-1468-3p, hsa-miR-1468-5p, hsa-miR-146a-3p, hsa-miR-146a-5p, hsa-miR-146b-3p, hsa-miR-146b-5p, hsa-miR-1470, hsa-miR-147a, hsa-miR-148a-3p, hsa-miR-148b-3p, hsa-miR-148b-5p, hsa-miR-149-3p, hsa-miR-149-5p, hsa-miR-150-3p, hsa-miR-150-5p, hsa-miR-151a-3p, hsa-miR-151a-5p, hsa-miR-151b, hsa-miR-152-3p, hsa-miR-152-5p, hsa-miR-153-3p, hsa-miR-153-5p, hsa-miR-155-3p, hsa-miR-155-5p,
hsa-miR-15a-3p, hsa-miR-15a-5p, hsa-miR-15b-5p, hsa-miR-16-1-3p, hsa-miR-16-2-3p, hsa-miR-16-5p, hsa-miR-17-3p, hsa-miR-17-5p, hsa-miR-181a-2-3p, hsa-miR-181a-5p, hsa-miR-181b-5p, hsa-miR-181c-5p, hsa-miR-181d-5p, hsa-miR-182-3p, hsa-miR-182-5p, hsa-miR-1827, hsa-miR-183-3p, hsa-miR-183-5p, hsa-miR-185-3p, hsa-miR-185-5p, hsa-miR-186-3p, hsa-miR-186-5p, hsa-miR-187-5p, hsa-miR-188-3p, hsa-miR-18a-3p,
hsa-miR-18a-5p, hsa-miR-18b-5p, hsa-miR-1908-5p, hsa-miR-1909-3p, hsa-miR-1909-5p, hsa-miR-190a-3p, hsa-miR-191-5p, hsa-miR-1910-3p, hsa-miR-1913, hsa-miR-1914-3p, hsa-miR-1915-3p, hsa-miR-1915-5p, hsa-miR-192-3p, hsa-miR-192-5p, hsa-miR-193a-3p, hsa-miR-193b-3p, hsa-miR-193b-5p, hsa-miR-194-3p, hsa-miR-195-3p, hsa-miR-195-5p, hsa-miR-196a-3p, hsa-miR-196a-5p, hsa-miR-196b-5p, hsa-miR-197-3p, hsa-miR-197-5p,
hsa-miR-1972, hsa-miR-1976, hsa-miR-198, hsa-miR-199a-3p, hsa-miR-199b-3p, hsa-miR-199b-5p, hsa-miR-19a-3p, hsa-miR-19b-1-5p, hsa-miR-19b-3p, hsa-miR-200a-3p, hsa-miR-200b-3p, hsa-miR-200c-3p, hsa-miR-200c-5p, hsa-miR-202-3p, hsa-miR-202-5p, hsa-miR-203a-3p, hsa-miR-203a-5p, hsa-miR-203b-3p, hsa-miR-204-3p, hsa-miR-204-5p, hsa-miR-205-3p, hsa-miR-205-5p, hsa-miR-2053, hsa-miR-206, hsa-miR-208a-5p,
hsa-miR-208b-5p, hsa-miR-20a-5p, hsa-miR-20b-3p, hsa-miR-20b-5p, hsa-miR-21-3p, hsa-miR-21-5p, hsa-miR-210-3p, hsa-miR-210-5p, hsa-miR-211-3p, hsa-miR-211-5p, hsa-miR-2110, hsa-miR-2114-3p, hsa-miR-2115-3p, hsa-miR-2116-5p, hsa-miR-212-3p, hsa-miR-212-5p, hsa-miR-214-3p, hsa-miR-214-5p, hsa-miR-215-3p, hsa-miR-215-5p, hsa-miR-216a-3p, hsa-miR-216a-5p, hsa-miR-216b-3p, hsa-miR-218-2-3p, hsa-miR-218-5p,
hsa-miR-219a-2-3p, hsa-miR-219a-5p, hsa-miR-219b-3p, hsa-miR-22-3p, hsa-miR-221-3p, hsa-miR-221-5p, hsa-miR-222-3p, hsa-miR-223-3p, hsa-miR-223-5p, hsa-miR-224-3p, hsa-miR-224-5p, hsa-miR-2276-3p, hsa-miR-2277-5p, hsa-miR-2355-5p, hsa-miR-2392, hsa-miR-23a-3p, hsa-miR-23a-5p, hsa-miR-23b-3p, hsa-miR-23b-5p, hsa-miR-23c, hsa-miR-24-1-5p, hsa-miR-24-2-5p, hsa-miR-24-3p, hsa-miR-2467-3p, hsa-miR-25-3p,
hsa-miR-25-5p, hsa-miR-2681-5p, hsa-miR-26a-1-3p, hsa-miR-26a-2-3p, hsa-miR-26a-5p, hsa-miR-26b-5p, hsa-miR-27a-3p, hsa-miR-27b-3p, hsa-miR-28-3p, hsa-miR-28-5p, hsa-miR-2861, hsa-miR-296-3p, hsa-miR-296-5p, hsa-miR-297, hsa-miR-298, hsa-miR-29a-3p, hsa-miR-29a-5p, hsa-miR-29b-2-5p, hsa-miR-29b-3p, hsa-miR-29c-3p, hsa-miR-300, hsa-miR-301a-3p, hsa-miR-301b-3p, hsa-miR-302a-3p, hsa-miR-302a-5p,
hsa-miR-302b-3p, hsa-miR-302c-3p, hsa-miR-302d-3p, hsa-miR-302e, hsa-miR-302f, hsa-miR-3065-5p, hsa-miR-30a-3p, hsa-miR-30a-5p, hsa-miR-30b-3p, hsa-miR-30b-5p, hsa-miR-30c-1-3p, hsa-miR-30c-2-3p, hsa-miR-30c-5p, hsa-miR-30d-3p, hsa-miR-30d-5p, hsa-miR-30e-3p, hsa-miR-30e-5p, hsa-miR-31-3p, hsa-miR-31-5p, hsa-miR-3115, hsa-miR-3116, hsa-miR-3117-5p, hsa-miR-3120-3p, hsa-miR-3121-3p, hsa-miR-3121-5p,
hsa-miR-3122, hsa-miR-3123, hsa-miR-3124-3p, hsa-miR-3125, hsa-miR-3126-5p, hsa-miR-3127-3p, hsa-miR-3129-5p, hsa-miR-3132, hsa-miR-3133, hsa-miR-3134, hsa-miR-3135a, hsa-miR-3135b, hsa-miR-3137, hsa-miR-3140-3p, hsa-miR-3140-5p, hsa-miR-3141, hsa-miR-3144-5p, hsa-miR-3145-3p, hsa-miR-3147, hsa-miR-3148, hsa-miR-3149, hsa-miR-3150a-3p, hsa-miR-3150b-3p, hsa-miR-3151-5p, hsa-miR-3152-5p,
hsa-miR-3153, hsa-miR-3154, hsa-miR-3156-3p, hsa-miR-3157-5p, hsa-miR-3158-5p, hsa-miR-3160-3p, hsa-miR-3160-5p, hsa-miR-3161, hsa-miR-3162-3p, hsa-miR-3163, hsa-miR-3165, hsa-miR-3166, hsa-miR-3170, hsa-miR-3173-3p, hsa-miR-3175, hsa-miR-3177-5p, hsa-miR-3178, hsa-miR-3179, hsa-miR-3180, hsa-miR-3180-3p, hsa-miR-3183, hsa-miR-3184-5p, hsa-miR-3185, hsa-miR-3187-3p, hsa-miR-3187-5p,
hsa-miR-3189-3p, hsa-miR-3189-5p, hsa-miR-3190-5p, hsa-miR-3191-3p, hsa-miR-3191-5p, hsa-miR-3192-3p, hsa-miR-3192-5p, hsa-miR-3194-3p, hsa-miR-3196, hsa-miR-3197, hsa-miR-3198, hsa-miR-32-3p, hsa-miR-32-5p, hsa-miR-3201, hsa-miR-3202, hsa-miR-320a-3p, hsa-miR-320b, hsa-miR-320c, hsa-miR-320d, hsa-miR-323a-5p, hsa-miR-323b-3p, hsa-miR-323b-5p, hsa-miR-324-3p, hsa-miR-324-5p, hsa-miR-326,
hsa-miR-328-3p, hsa-miR-328-5p, hsa-miR-329-3p, hsa-miR-329-5p, hsa-miR-330-3p, hsa-miR-330-5p, hsa-miR-331-3p, hsa-miR-335-3p, hsa-miR-335-5p, hsa-miR-337-3p, hsa-miR-338-3p, hsa-miR-338-5p, hsa-miR-339-5p, hsa-miR-33a-3p, hsa-miR-33a-5p, hsa-miR-33b-3p, hsa-miR-33b-5p, hsa-miR-340-3p, hsa-miR-340-5p, hsa-miR-342-3p, hsa-miR-342-5p, hsa-miR-346, hsa-miR-34a-3p, hsa-miR-34a-5p, hsa-miR-34b-3p,
hsa-miR-34c-3p, hsa-miR-34c-5p, hsa-miR-3529-3p, hsa-miR-3605-5p, hsa-miR-3606-3p, hsa-miR-3609, hsa-miR-361-3p, hsa-miR-361-5p, hsa-miR-3611, hsa-miR-3612, hsa-miR-3613-3p, hsa-miR-3613-5p, hsa-miR-3614-5p, hsa-miR-3615, hsa-miR-3616-3p, hsa-miR-3616-5p, hsa-miR-3617-5p, hsa-miR-3619-5p, hsa-miR-362-3p, hsa-miR-362-5p, hsa-miR-3622a-5p, hsa-miR-363-3p, hsa-miR-363-5p, hsa-miR-3646, hsa-miR-3648,
hsa-miR-3649, hsa-miR-3650, hsa-miR-3652, hsa-miR-3657, hsa-miR-3658, hsa-miR-3659, hsa-miR-365a-3p, hsa-miR-3660, hsa-miR-3661, hsa-miR-3662, hsa-miR-3663-3p, hsa-miR-3663-5p, hsa-miR-3664-5p, hsa-miR-3665, hsa-miR-3666, hsa-miR-3667-3p, hsa-miR-3668, hsa-miR-367-3p, hsa-miR-367-5p, hsa-miR-3671, hsa-miR-3672, hsa-miR-3674, hsa-miR-3675-3p, hsa-miR-3675-5p, hsa-miR-3678-3p,
hsa-miR-3679-5p, hsa-miR-3680-3p, hsa-miR-3681-3p, hsa-miR-3681-5p, hsa-miR-3686, hsa-miR-3688-3p, hsa-miR-3689a-3p, hsa-miR-3689b-3p, hsa-miR-3689c, hsa-miR-3689d, hsa-miR-369-3p, hsa-miR-3691-5p, hsa-miR-3692-3p, hsa-miR-3692-5p, hsa-miR-370-3p, hsa-miR-370-5p, hsa-miR-3714, hsa-miR-371a-5p, hsa-miR-371b-5p, hsa-miR-372-3p, hsa-miR-372-5p, hsa-miR-373-3p, hsa-miR-373-5p, hsa-miR-374a-3p, hsa-miR-374a-5p,
hsa-miR-374b-3p, hsa-miR-374b-5p, hsa-miR-375-3p, hsa-miR-376a-2-5p, hsa-miR-376b-5p, hsa-miR-376c-5p, hsa-miR-377-3p, hsa-miR-377-5p, hsa-miR-378a-3p, hsa-miR-378a-5p, hsa-miR-378b, hsa-miR-379-3p, hsa-miR-380-5p, hsa-miR-381-3p, hsa-miR-381-5p, hsa-miR-383-3p, hsa-miR-383-5p, hsa-miR-3907, hsa-miR-3908, hsa-miR-3909, hsa-miR-3910, hsa-miR-3911, hsa-miR-3912-5p, hsa-miR-3913-5p, hsa-miR-3915,
hsa-miR-3916, hsa-miR-3919, hsa-miR-3920, hsa-miR-3922-5p, hsa-miR-3923, hsa-miR-3924, hsa-miR-3925-5p, hsa-miR-3926, hsa-miR-3927-3p, hsa-miR-3928-3p, hsa-miR-3929, hsa-miR-3934-3p, hsa-miR-3934-5p, hsa-miR-3935, hsa-miR-3936, hsa-miR-3937, hsa-miR-3940-3p, hsa-miR-3940-5p, hsa-miR-3941, hsa-miR-3942-5p, hsa-miR-3943, hsa-miR-3944-5p, hsa-miR-3972, hsa-miR-3973, hsa-miR-3977,
hsa-miR-409-3p, hsa-miR-410-3p, hsa-miR-410-5p, hsa-miR-411-3p, hsa-miR-411-5p, hsa-miR-412-3p, hsa-miR-421, hsa-miR-423-3p, hsa-miR-423-5p, hsa-miR-424-3p, hsa-miR-424-5p, hsa-miR-425-3p, hsa-miR-425-5p, hsa-miR-4251, hsa-miR-4252, hsa-miR-4255, hsa-miR-4257, hsa-miR-4258, hsa-miR-4259, hsa-miR-4260, hsa-miR-4261, hsa-miR-4262, hsa-miR-4264, hsa-miR-4266, hsa-miR-4268,
hsa-miR-4269, hsa-miR-4270, hsa-miR-4271, hsa-miR-4274, hsa-miR-4275, hsa-miR-4276, hsa-miR-4278, hsa-miR-4279, hsa-miR-4280, hsa-miR-4281, hsa-miR-4282, hsa-miR-4283, hsa-miR-4284, hsa-miR-4286, hsa-miR-4287, hsa-miR-429, hsa-miR-4292, hsa-miR-4294, hsa-miR-4295, hsa-miR-4298, hsa-miR-4299, hsa-miR-4300, hsa-miR-4302, hsa-miR-4306, hsa-miR-4308,
hsa-miR-4309, hsa-miR-431-5p, hsa-miR-4310, hsa-miR-4311, hsa-miR-4312, hsa-miR-4313, hsa-miR-4316, hsa-miR-4317, hsa-miR-432-3p, hsa-miR-4324, hsa-miR-4325, hsa-miR-4326, hsa-miR-433-3p, hsa-miR-4418, hsa-miR-4421, hsa-miR-4422, hsa-miR-4423-3p, hsa-miR-4423-5p, hsa-miR-4424, hsa-miR-4425, hsa-miR-4426, hsa-miR-4428, hsa-miR-4429, hsa-miR-4430, hsa-miR-4433a-3p,
hsa-miR-4433b-3p, hsa-miR-4434, hsa-miR-4435, hsa-miR-4436a, hsa-miR-4436b-3p, hsa-miR-4436b-5p, hsa-miR-4438, hsa-miR-4441, hsa-miR-4443, hsa-miR-4445-5p, hsa-miR-4446-5p, hsa-miR-4447, hsa-miR-4452, hsa-miR-4455, hsa-miR-4457, hsa-miR-4458, hsa-miR-4463, hsa-miR-4464, hsa-miR-4465, hsa-miR-4468, hsa-miR-4469, hsa-miR-4472, hsa-miR-4476, hsa-miR-4477a, hsa-miR-4478,
hsa-miR-448, hsa-miR-4480, hsa-miR-4481, hsa-miR-4483, hsa-miR-4485-5p, hsa-miR-4488, hsa-miR-4489, hsa-miR-4491, hsa-miR-4492, hsa-miR-4493, hsa-miR-4494, hsa-miR-4495, hsa-miR-4496, hsa-miR-4498, hsa-miR-4499, hsa-miR-449a, hsa-miR-449b-5p, hsa-miR-4500, hsa-miR-4505, hsa-miR-4508, hsa-miR-450a-1-3p, hsa-miR-450a-2-3p, hsa-miR-450b-3p, hsa-miR-450b-5p, hsa-miR-4510,
hsa-miR-4511, hsa-miR-4512, hsa-miR-4513, hsa-miR-4514, hsa-miR-4516, hsa-miR-4518, hsa-miR-4519, hsa-miR-452-5p, hsa-miR-4524a-3p, hsa-miR-4524a-5p, hsa-miR-4524b-3p, hsa-miR-4524b-5p, hsa-miR-4526, hsa-miR-4527, hsa-miR-4528, hsa-miR-4530, hsa-miR-4531, hsa-miR-4533, hsa-miR-4534, hsa-miR-4536-3p, hsa-miR-4536-5p, hsa-miR-4537, hsa-miR-454-3p, hsa-miR-454-5p, hsa-miR-4540,
hsa-miR-455-3p, hsa-miR-4632-5p, hsa-miR-4633-3p, hsa-miR-4634, hsa-miR-4635, hsa-miR-4636, hsa-miR-4638-5p, hsa-miR-4639-3p, hsa-miR-4639-5p, hsa-miR-4640-5p, hsa-miR-4641, hsa-miR-4642, hsa-miR-4643, hsa-miR-4644, hsa-miR-4645-5p, hsa-miR-4646-5p, hsa-miR-4647, hsa-miR-4648, hsa-miR-4650-5p, hsa-miR-4651, hsa-miR-4652-3p, hsa-miR-4652-5p, hsa-miR-4654, hsa-miR-4657, hsa-miR-466,
hsa-miR-4662b, hsa-miR-4664-5p, hsa-miR-4665-5p, hsa-miR-4666a-3p, hsa-miR-4666a-5p, hsa-miR-4666b, hsa-miR-4667-3p, hsa-miR-4667-5p, hsa-miR-4668-5p, hsa-miR-4669, hsa-miR-4670-3p, hsa-miR-4671-5p, hsa-miR-4672, hsa-miR-4673, hsa-miR-4676-5p, hsa-miR-4677-3p, hsa-miR-4679, hsa-miR-4680-5p, hsa-miR-4682, hsa-miR-4683, hsa-miR-4684-5p, hsa-miR-4685-3p, hsa-miR-4686, hsa-miR-4687-5p, hsa-miR-4688,
hsa-miR-4691-3p, hsa-miR-4691-5p, hsa-miR-4692, hsa-miR-4693-3p, hsa-miR-4694-3p, hsa-miR-4694-5p, hsa-miR-4695-3p, hsa-miR-4695-5p, hsa-miR-4696, hsa-miR-4697-3p, hsa-miR-4697-5p, hsa-miR-4698, hsa-miR-4700-5p, hsa-miR-4701-3p, hsa-miR-4701-5p, hsa-miR-4703-3p, hsa-miR-4703-5p, hsa-miR-4705, hsa-miR-4706, hsa-miR-4707-3p, hsa-miR-4708-3p, hsa-miR-4708-5p, hsa-miR-4709-3p, hsa-miR-4709-5p, hsa-miR-4710,
hsa-miR-4711-3p, hsa-miR-4712-3p, hsa-miR-4714-5p, hsa-miR-4715-5p, hsa-miR-4716-3p, hsa-miR-4717-3p, hsa-miR-4719, hsa-miR-4720-3p, hsa-miR-4720-5p, hsa-miR-4721, hsa-miR-4722-3p, hsa-miR-4723-3p, hsa-miR-4723-5p, hsa-miR-4724-5p, hsa-miR-4725-3p, hsa-miR-4725-5p, hsa-miR-4726-3p, hsa-miR-4726-5p, hsa-miR-4728-5p, hsa-miR-4729, hsa-miR-4731-3p, hsa-miR-4731-5p, hsa-miR-4732-5p, hsa-miR-4733-3p, hsa-miR-4735-3p,
hsa-miR-4736, hsa-miR-4738-5p, hsa-miR-4739, hsa-miR-4740-3p, hsa-miR-4743-3p, hsa-miR-4745-5p, hsa-miR-4746-3p, hsa-miR-4747-5p, hsa-miR-4748, hsa-miR-4749-3p, hsa-miR-4749-5p, hsa-miR-4751, hsa-miR-4752, hsa-miR-4753-3p, hsa-miR-4755-3p, hsa-miR-4755-5p, hsa-miR-4756-3p, hsa-miR-4756-5p, hsa-miR-4758-3p, hsa-miR-4760-3p, hsa-miR-4762-3p, hsa-miR-4763-3p, hsa-miR-4764-5p, hsa-miR-4766-3p, hsa-miR-4766-5p,
hsa-miR-4768-3p, hsa-miR-4768-5p, hsa-miR-4769-5p, hsa-miR-4770, hsa-miR-4772-3p, hsa-miR-4774-5p, hsa-miR-4775, hsa-miR-4776-3p, hsa-miR-4778-5p, hsa-miR-4779, hsa-miR-4780, hsa-miR-4781-3p, hsa-miR-4781-5p, hsa-miR-4782-3p, hsa-miR-4782-5p, hsa-miR-4783-3p, hsa-miR-4784, hsa-miR-4786-5p, hsa-miR-4789-3p, hsa-miR-4789-5p, hsa-miR-4791, hsa-miR-4793-3p, hsa-miR-4795-3p, hsa-miR-4795-5p, hsa-miR-4796-3p,
hsa-miR-4797-3p, hsa-miR-4797-5p, hsa-miR-4799-3p, hsa-miR-4801, hsa-miR-4802-5p, hsa-miR-4803, hsa-miR-4804-3p, hsa-miR-483-3p, hsa-miR-483-5p, hsa-miR-484, hsa-miR-485-3p, hsa-miR-485-5p, hsa-miR-486-3p, hsa-miR-488-3p, hsa-miR-488-5p, hsa-miR-490-3p, hsa-miR-491-3p, hsa-miR-491-5p, hsa-miR-494-3p, hsa-miR-494-5p, hsa-miR-495-3p, hsa-miR-496, hsa-miR-497-3p, hsa-miR-497-5p, hsa-miR-498-5p,
hsa-miR-4999-3p, hsa-miR-499a-3p, hsa-miR-499b-5p, hsa-miR-5000-3p, hsa-miR-5000-5p, hsa-miR-5001-3p, hsa-miR-5001-5p, hsa-miR-5002-5p, hsa-miR-5003-3p, hsa-miR-5003-5p, hsa-miR-5004-5p, hsa-miR-5006-3p, hsa-miR-5006-5p, hsa-miR-5007-3p, hsa-miR-5007-5p, hsa-miR-5008-5p, hsa-miR-5009-3p, hsa-miR-500a-3p, hsa-miR-500a-5p, hsa-miR-500b-3p, hsa-miR-500b-5p, hsa-miR-501-5p, hsa-miR-5010-3p, hsa-miR-5011-5p, hsa-miR-502-5p,
hsa-miR-503-5p, hsa-miR-504-3p, hsa-miR-504-5p, hsa-miR-505-3p, hsa-miR-505-5p, hsa-miR-506-3p, hsa-miR-507, hsa-miR-508-3p, hsa-miR-508-5p, hsa-miR-5087, hsa-miR-5088-3p, hsa-miR-5089-5p, hsa-miR-509-3-5p, hsa-miR-509-3p, hsa-miR-509-5p, hsa-miR-5092, hsa-miR-5093, hsa-miR-5094, hsa-miR-510-3p, hsa-miR-510-5p, hsa-miR-512-3p, hsa-miR-513a-3p, hsa-miR-513a-5p, hsa-miR-513b-3p, hsa-miR-513c-3p,
hsa-miR-513c-5p, hsa-miR-514a-5p, hsa-miR-514b-5p, hsa-miR-515-5p, hsa-miR-516b-5p, hsa-miR-517a-3p, hsa-miR-517b-3p, hsa-miR-517c-3p, hsa-miR-5189-3p, hsa-miR-5189-5p, hsa-miR-518a-5p, hsa-miR-518c-3p, hsa-miR-518c-5p, hsa-miR-5190, hsa-miR-5192, hsa-miR-5193, hsa-miR-5194, hsa-miR-5195-5p, hsa-miR-5196-3p, hsa-miR-5196-5p, hsa-miR-5197-3p, hsa-miR-5197-5p, hsa-miR-519a-3p, hsa-miR-519b-3p, hsa-miR-519c-3p,
hsa-miR-519d-3p, hsa-miR-520a-3p, hsa-miR-520b-3p, hsa-miR-520c-3p, hsa-miR-520d-3p, hsa-miR-520d-5p, hsa-miR-520e-3p, hsa-miR-520f-3p, hsa-miR-520f-5p, hsa-miR-520g-3p, hsa-miR-520h, hsa-miR-522-3p, hsa-miR-524-5p, hsa-miR-526b-3p, hsa-miR-527, hsa-miR-539-3p, hsa-miR-539-5p, hsa-miR-541-3p, hsa-miR-541-5p, hsa-miR-542-3p, hsa-miR-543, hsa-miR-544a, hsa-miR-544b, hsa-miR-545-3p, hsa-miR-545-5p,
hsa-miR-548a-3p, hsa-miR-548a-5p, hsa-miR-548aa, hsa-miR-548ab, hsa-miR-548ac, hsa-miR-548ad-5p, hsa-miR-548ae-3p, hsa-miR-548ae-5p, hsa-miR-548ag, hsa-miR-548ah-3p, hsa-miR-548ah-5p, hsa-miR-548ai, hsa-miR-548aj-3p, hsa-miR-548aj-5p, hsa-miR-548ak, hsa-miR-548am-3p, hsa-miR-548am-5p, hsa-miR-548an, hsa-miR-548ao-5p, hsa-miR-548ap-3p, hsa-miR-548ap-5p, hsa-miR-548aq-3p, hsa-miR-548aq-5p, hsa-miR-548ar-3p, hsa-miR-548ar-5p,
hsa-miR-548as-3p, hsa-miR-548as-5p, hsa-miR-548at-3p, hsa-miR-548at-5p, hsa-miR-548au-3p, hsa-miR-548au-5p, hsa-miR-548av-3p, hsa-miR-548av-5p, hsa-miR-548aw, hsa-miR-548ax, hsa-miR-548ay-3p, hsa-miR-548ay-5p, hsa-miR-548az-3p, hsa-miR-548az-5p, hsa-miR-548b-3p, hsa-miR-548b-5p, hsa-miR-548ba, hsa-miR-548bb-3p, hsa-miR-548bb-5p, hsa-miR-548c-3p, hsa-miR-548c-5p, hsa-miR-548d-3p, hsa-miR-548d-5p, hsa-miR-548e-3p, hsa-miR-548f-3p,
hsa-miR-548f-5p, hsa-miR-548g-3p, hsa-miR-548g-5p, hsa-miR-548h-3p, hsa-miR-548h-5p, hsa-miR-548i, hsa-miR-548j-3p, hsa-miR-548j-5p, hsa-miR-548k, hsa-miR-548l, hsa-miR-548m, hsa-miR-548n, hsa-miR-548o-5p, hsa-miR-548p, hsa-miR-548s, hsa-miR-548t-3p, hsa-miR-548t-5p, hsa-miR-548u, hsa-miR-548v, hsa-miR-548w, hsa-miR-548x-3p, hsa-miR-548x-5p, hsa-miR-548y, hsa-miR-548z, hsa-miR-550a-3p,
hsa-miR-550b-3p, hsa-miR-551b-5p, hsa-miR-552-3p, hsa-miR-552-5p, hsa-miR-556-5p, hsa-miR-557, hsa-miR-5571-5p, hsa-miR-5572, hsa-miR-5579-5p, hsa-miR-558, hsa-miR-5580-3p, hsa-miR-5581-3p, hsa-miR-5582-3p, hsa-miR-5582-5p, hsa-miR-5584-3p, hsa-miR-5584-5p, hsa-miR-5585-3p, hsa-miR-5585-5p, hsa-miR-5586-3p, hsa-miR-5586-5p, hsa-miR-5587-3p, hsa-miR-5587-5p, hsa-miR-5588-3p, hsa-miR-5588-5p, hsa-miR-5589-3p,
hsa-miR-5589-5p, hsa-miR-559, hsa-miR-5590-3p, hsa-miR-5590-5p, hsa-miR-5591-5p, hsa-miR-561-5p, hsa-miR-562, hsa-miR-563, hsa-miR-567, hsa-miR-568, hsa-miR-5680, hsa-miR-5681a, hsa-miR-5681b, hsa-miR-5683, hsa-miR-5688, hsa-miR-569, hsa-miR-5691, hsa-miR-5692a, hsa-miR-5692b, hsa-miR-5692c, hsa-miR-5693, hsa-miR-5694, hsa-miR-5696, hsa-miR-5697, hsa-miR-5698,
hsa-miR-5699-3p, hsa-miR-5699-5p, hsa-miR-570-3p, hsa-miR-570-5p, hsa-miR-5701, hsa-miR-5702, hsa-miR-5703, hsa-miR-5706, hsa-miR-571, hsa-miR-573, hsa-miR-574-5p, hsa-miR-575, hsa-miR-576-3p, hsa-miR-577, hsa-miR-5787, hsa-miR-579-3p, hsa-miR-580-3p, hsa-miR-582-5p, hsa-miR-583, hsa-miR-587, hsa-miR-588, hsa-miR-589-5p, hsa-miR-590-3p, hsa-miR-591, hsa-miR-593-3p,
hsa-miR-593-5p, hsa-miR-595, hsa-miR-597-3p, hsa-miR-598-3p, hsa-miR-599, hsa-miR-600, hsa-miR-603, hsa-miR-604, hsa-miR-605-3p, hsa-miR-605-5p, hsa-miR-6069, hsa-miR-607, hsa-miR-6073, hsa-miR-6077, hsa-miR-6079, hsa-miR-608, hsa-miR-6081, hsa-miR-6083, hsa-miR-6085, hsa-miR-6086, hsa-miR-6088, hsa-miR-6089, hsa-miR-609, hsa-miR-6090, hsa-miR-612,
hsa-miR-6124, hsa-miR-6126, hsa-miR-6127, hsa-miR-6128, hsa-miR-6129, hsa-miR-613, hsa-miR-6130, hsa-miR-6131, hsa-miR-6133, hsa-miR-6134, hsa-miR-615-3p, hsa-miR-615-5p, hsa-miR-616-3p, hsa-miR-616-5p, hsa-miR-6165, hsa-miR-619-3p, hsa-miR-619-5p, hsa-miR-620, hsa-miR-621, hsa-miR-622, hsa-miR-624-3p, hsa-miR-625-5p, hsa-miR-626, hsa-miR-627-3p, hsa-miR-627-5p,
hsa-miR-631, hsa-miR-633, hsa-miR-634, hsa-miR-637, hsa-miR-638, hsa-miR-640, hsa-miR-641, hsa-miR-642a-3p, hsa-miR-642a-5p, hsa-miR-642b-3p, hsa-miR-642b-5p, hsa-miR-643, hsa-miR-644a, hsa-miR-646, hsa-miR-647, hsa-miR-6499-3p, hsa-miR-650, hsa-miR-6500-3p, hsa-miR-6500-5p, hsa-miR-6501-5p, hsa-miR-6503-5p, hsa-miR-6504-3p, hsa-miR-6506-5p, hsa-miR-6507-3p, hsa-miR-6507-5p,
hsa-miR-6508-3p, hsa-miR-6509-3p, hsa-miR-6509-5p, hsa-miR-651-3p, hsa-miR-651-5p, hsa-miR-6510-5p, hsa-miR-6511a-5p, hsa-miR-6512-3p, hsa-miR-6512-5p, hsa-miR-6513-5p, hsa-miR-6514-5p, hsa-miR-6515-5p, hsa-miR-6516-5p, hsa-miR-652-3p, hsa-miR-653-3p, hsa-miR-653-5p, hsa-miR-654-5p, hsa-miR-655-5p, hsa-miR-656-3p, hsa-miR-657, hsa-miR-658, hsa-miR-659-3p, hsa-miR-660-3p, hsa-miR-661, hsa-miR-663a,
hsa-miR-663b, hsa-miR-664a-3p, hsa-miR-664b-3p, hsa-miR-665, hsa-miR-668-3p, hsa-miR-670-3p, hsa-miR-670-5p, hsa-miR-671-5p, hsa-miR-6715a-3p, hsa-miR-6715b-3p, hsa-miR-6715b-5p, hsa-miR-6716-5p, hsa-miR-6720-5p, hsa-miR-6721-5p, hsa-miR-6722-3p, hsa-miR-6722-5p, hsa-miR-6724-5p, hsa-miR-6726-5p, hsa-miR-6727-3p, hsa-miR-6728-3p, hsa-miR-6728-5p, hsa-miR-6731-5p, hsa-miR-6732-5p, hsa-miR-6733-3p, hsa-miR-6733-5p,
hsa-miR-6734-3p, hsa-miR-6734-5p, hsa-miR-6735-3p, hsa-miR-6735-5p, hsa-miR-6736-3p, hsa-miR-6736-5p, hsa-miR-6737-5p, hsa-miR-6738-5p, hsa-miR-6739-5p, hsa-miR-6741-3p, hsa-miR-6741-5p, hsa-miR-6742-3p, hsa-miR-6742-5p, hsa-miR-6743-3p, hsa-miR-6743-5p, hsa-miR-6744-5p, hsa-miR-6745, hsa-miR-6746-3p, hsa-miR-6747-3p, hsa-miR-6747-5p, hsa-miR-6748-3p, hsa-miR-6748-5p, hsa-miR-6749-3p, hsa-miR-675-3p, hsa-miR-675-5p,
hsa-miR-6750-5p, hsa-miR-6751-5p, hsa-miR-6752-3p, hsa-miR-6752-5p, hsa-miR-6754-3p, hsa-miR-6754-5p, hsa-miR-6755-3p, hsa-miR-6755-5p, hsa-miR-6756-3p, hsa-miR-6756-5p, hsa-miR-6757-5p, hsa-miR-6758-3p, hsa-miR-6758-5p, hsa-miR-6759-3p, hsa-miR-676-5p, hsa-miR-6760-5p, hsa-miR-6761-5p, hsa-miR-6762-3p, hsa-miR-6763-5p, hsa-miR-6764-3p, hsa-miR-6764-5p, hsa-miR-6765-3p, hsa-miR-6765-5p, hsa-miR-6766-3p, hsa-miR-6766-5p,
hsa-miR-6767-3p, hsa-miR-6768-5p, hsa-miR-6769a-5p, hsa-miR-6769b-3p, hsa-miR-6769b-5p, hsa-miR-6770-5p, hsa-miR-6771-3p, hsa-miR-6772-5p, hsa-miR-6773-3p, hsa-miR-6773-5p, hsa-miR-6777-5p, hsa-miR-6778-3p, hsa-miR-6778-5p, hsa-miR-6779-3p, hsa-miR-6779-5p, hsa-miR-6780a-3p, hsa-miR-6780a-5p, hsa-miR-6780b-5p, hsa-miR-6781-5p, hsa-miR-6782-5p, hsa-miR-6783-3p, hsa-miR-6783-5p, hsa-miR-6785-5p, hsa-miR-6786-5p, hsa-miR-6787-3p,
hsa-miR-6787-5p, hsa-miR-6788-3p, hsa-miR-6788-5p, hsa-miR-6789-3p, hsa-miR-6789-5p, hsa-miR-6791-3p, hsa-miR-6791-5p, hsa-miR-6792-3p, hsa-miR-6793-3p, hsa-miR-6794-3p, hsa-miR-6794-5p, hsa-miR-6795-3p, hsa-miR-6795-5p, hsa-miR-6796-3p, hsa-miR-6796-5p, hsa-miR-6797-5p, hsa-miR-6798-3p, hsa-miR-6798-5p, hsa-miR-6799-5p, hsa-miR-6800-3p, hsa-miR-6801-3p, hsa-miR-6802-3p, hsa-miR-6802-5p, hsa-miR-6803-5p, hsa-miR-6805-3p,
hsa-miR-6806-5p, hsa-miR-6807-5p, hsa-miR-6808-5p, hsa-miR-6809-3p, hsa-miR-6810-3p, hsa-miR-6810-5p, hsa-miR-6812-5p, hsa-miR-6813-5p, hsa-miR-6814-5p, hsa-miR-6815-5p, hsa-miR-6816-5p, hsa-miR-6817-3p, hsa-miR-6818-5p, hsa-miR-6819-5p, hsa-miR-6822-3p, hsa-miR-6822-5p, hsa-miR-6823-3p, hsa-miR-6824-3p, hsa-miR-6824-5p, hsa-miR-6825-5p, hsa-miR-6826-3p, hsa-miR-6826-5p, hsa-miR-6827-3p, hsa-miR-6827-5p, hsa-miR-6829-3p,
hsa-miR-6829-5p, hsa-miR-6830-5p, hsa-miR-6831-3p, hsa-miR-6831-5p, hsa-miR-6832-3p, hsa-miR-6832-5p, hsa-miR-6833-3p, hsa-miR-6833-5p, hsa-miR-6835-3p, hsa-miR-6835-5p, hsa-miR-6836-3p, hsa-miR-6837-3p, hsa-miR-6838-3p, hsa-miR-6838-5p, hsa-miR-6840-3p, hsa-miR-6842-3p, hsa-miR-6842-5p, hsa-miR-6843-3p, hsa-miR-6845-3p, hsa-miR-6846-3p, hsa-miR-6846-5p, hsa-miR-6847-5p, hsa-miR-6848-3p, hsa-miR-6848-5p, hsa-miR-6849-3p,
hsa-miR-6849-5p, hsa-miR-6851-5p, hsa-miR-6852-3p, hsa-miR-6852-5p, hsa-miR-6853-5p, hsa-miR-6854-5p, hsa-miR-6855-3p, hsa-miR-6855-5p, hsa-miR-6856-3p, hsa-miR-6856-5p, hsa-miR-6857-5p, hsa-miR-6858-3p, hsa-miR-6859-3p, hsa-miR-6859-5p, hsa-miR-6860, hsa-miR-6861-5p, hsa-miR-6864-3p, hsa-miR-6864-5p, hsa-miR-6865-5p, hsa-miR-6866-5p, hsa-miR-6867-3p, hsa-miR-6867-5p, hsa-miR-6868-3p, hsa-miR-6869-5p, hsa-miR-6870-5p,
hsa-miR-6871-5p, hsa-miR-6872-3p, hsa-miR-6873-3p, hsa-miR-6873-5p, hsa-miR-6874-3p, hsa-miR-6874-5p, hsa-miR-6875-5p, hsa-miR-6876-3p, hsa-miR-6876-5p, hsa-miR-6877-5p, hsa-miR-6878-5p, hsa-miR-6879-3p, hsa-miR-6879-5p, hsa-miR-6880-5p, hsa-miR-6881-3p, hsa-miR-6882-5p, hsa-miR-6883-3p, hsa-miR-6883-5p, hsa-miR-6884-3p, hsa-miR-6884-5p, hsa-miR-6885-3p, hsa-miR-6885-5p, hsa-miR-6887-3p, hsa-miR-6887-5p, hsa-miR-6889-5p,
hsa-miR-6890-3p, hsa-miR-6891-5p, hsa-miR-6893-3p, hsa-miR-6893-5p, hsa-miR-6894-5p, hsa-miR-6895-3p, hsa-miR-6895-5p, hsa-miR-7-1-3p, hsa-miR-7-2-3p, hsa-miR-7-5p, hsa-miR-708-5p, hsa-miR-7106-3p, hsa-miR-7106-5p, hsa-miR-7107-5p, hsa-miR-7108-3p, hsa-miR-7108-5p, hsa-miR-7109-3p, hsa-miR-7109-5p, hsa-miR-711, hsa-miR-7110-3p, hsa-miR-7110-5p, hsa-miR-7111-3p, hsa-miR-7111-5p, hsa-miR-7112-3p, hsa-miR-7112-5p,
hsa-miR-7113-3p, hsa-miR-7113-5p, hsa-miR-7150, hsa-miR-7151-3p, hsa-miR-7152-5p, hsa-miR-7153-5p, hsa-miR-7154-3p, hsa-miR-7154-5p, hsa-miR-7156-3p, hsa-miR-7157-5p, hsa-miR-7158-3p, hsa-miR-7159-5p, hsa-miR-7160-3p, hsa-miR-7160-5p, hsa-miR-7161-3p, hsa-miR-7161-5p, hsa-miR-7162-3p, hsa-miR-744-3p, hsa-miR-744-5p, hsa-miR-7515, hsa-miR-758-5p, hsa-miR-759, hsa-miR-760, hsa-miR-761, hsa-miR-762,
hsa-miR-765, hsa-miR-766-3p, hsa-miR-766-5p, hsa-miR-767-3p, hsa-miR-767-5p, hsa-miR-769-3p, hsa-miR-769-5p, hsa-miR-7703, hsa-miR-7704, hsa-miR-7705, hsa-miR-7706, hsa-miR-7843-5p, hsa-miR-7844-5p, hsa-miR-7845-5p, hsa-miR-7846-3p, hsa-miR-7847-3p, hsa-miR-7848-3p, hsa-miR-7849-3p, hsa-miR-7850-5p, hsa-miR-7852-3p, hsa-miR-7854-3p, hsa-miR-7855-5p, hsa-miR-7856-5p, hsa-miR-7977, hsa-miR-802,
hsa-miR-8054, hsa-miR-8055, hsa-miR-8056, hsa-miR-8057, hsa-miR-8060, hsa-miR-8062, hsa-miR-8063, hsa-miR-8064, hsa-miR-8066, hsa-miR-8068, hsa-miR-8069, hsa-miR-8070, hsa-miR-8071, hsa-miR-8073, hsa-miR-8076, hsa-miR-8080, hsa-miR-8081, hsa-miR-8082, hsa-miR-8084, hsa-miR-8085, hsa-miR-8087, hsa-miR-8088, hsa-miR-8089, hsa-miR-8485, hsa-miR-873-5p,
hsa-miR-874-3p, hsa-miR-874-5p, hsa-miR-875-3p, hsa-miR-876-3p, hsa-miR-877-3p, hsa-miR-877-5p, hsa-miR-887-5p, hsa-miR-888-3p, hsa-miR-888-5p, hsa-miR-889-3p, hsa-miR-890, hsa-miR-891b, hsa-miR-892b, hsa-miR-9-3p, hsa-miR-9-5p, hsa-miR-920, hsa-miR-922, hsa-miR-924, hsa-miR-92a-1-5p, hsa-miR-92a-2-5p, hsa-miR-92a-3p, hsa-miR-92b-3p, hsa-miR-93-3p, hsa-miR-93-5p, hsa-miR-935,
hsa-miR-937-3p, hsa-miR-937-5p, hsa-miR-939-3p, hsa-miR-939-5p, hsa-miR-940, hsa-miR-944, hsa-miR-95-3p, hsa-miR-9500, hsa-miR-96-5p, hsa-miR-98-3p, hsa-miR-98-5p, hsa-miR-99a-5p, hsa-miR-99b-5p

microRNA set: histone deacetylase binding (GO:0042826)
